# P-type calcium transporter activity

Organism: Bos taurus
Source: Gene Ontology annotations
Aspect: molecular function
Evidence codes: EXP inferred from experiment; IBA biological aspect of ancestor; IEA electronic annotation; ISS sequence or structural similarity

Enables the transfer of a solute or solutes from one side of a membrane to the other according to the reaction: ATP + H2O + Ca2+(in) = ADP + phosphate + Ca2+(out).

Genes annotated directly (8):
- ATP2C1 (ATPase secretory pathway Ca2+ transporting 1): enables, IEA; ISS; IBA
- ATP2A2 (ATPase sarcoplasmic/endoplasmic reticulum Ca2+ transporting 2): enables, IEA
- ATP2C2 (ATPase secretory pathway Ca2+ transporting 2): enables, IEA
- ATP2A3 (ATPase sarcoplasmic/endoplasmic reticulum Ca2+ transporting 3): enables, IEA; IBA
- ATP2B1 (ATPase plasma membrane Ca2+ transporting 1): enables, IEA; IBA
- ATP2B4 (ATPase plasma membrane Ca2+ transporting 4): enables, IEA; IBA
- ATP2B2 (ATPase plasma membrane Ca2+ transporting 2): enables, IEA
- ATP2A1 (ATPase sarcoplasmic/endoplasmic reticulum Ca2+ transporting 1): enables, EXP PMID:22387132; IEA; ISS; IBA

Identifier: GO:0005388
Synonyms: ATP-dependent calcium transmembrane transporter activity; calcium transmembrane transporter activity, phosphorylative mechanism; calcium transporting ATPase activity; calcium-transporting ATPase activity
Parent terms: is a calcium ion transmembrane transporter activity; is a P-type ion transporter activity; is a ATPase-coupled monoatomic cation transmembrane transporter activity
Child terms with annotated genes: P-type calcium transporter activity involved in regulation of postsynaptic cytosolic calcium ion concentration (1)
